Organism: Mus musculus
Source: DIANA-TarBase v9

Targets supported by HITS-CLIP (25):
Rundc1, Atl2, Rab8b, Nfx1, Ubc, Sh3pxd2a, Smarca4, Marcks, Ormdl3, Dpp8, Srpk1, Tab2, Pip4p2, Crybg1, Apc, Ajuba, Pla2g15, Zkscan6, Rgs10, Herpud2, S1pr3, Gimap4, Il2rb, Pde7a, Vim

microRNA: mmu-miR-490-5p
